GO term: positive regulation of endocytic recycling
Species: Bos taurus
Database: Gene Ontology annotations
Description: Any process that activates or increases the frequency, rate or extent of endocytic recycling.
Identifier: GO:2001137
Parent terms: is a positive regulation of intracellular transport; is a regulation of endocytic recycling
Regulates: positively regulates endocytic recycling
Child terms with annotated genes: positive regulation of endosome to plasma membrane protein transport (1)
Aspect: biological process
Evidence codes: IEA electronic annotation; ISS sequence or structural similarity

Genes annotated directly (4):
- EHD1 (EH domain containing 1): involved in, IEA; ISS
- EIPR1 (EARP complex and GARP complex interacting protein 1): involved in, IEA
- ACTN2 (actinin alpha 2): involved in, IEA
- SORL1 (sortilin related receptor 1): involved in, IEA

Further genes annotated to more specific terms (1):
AKAP5
